# protein expression reduced cell specific

Organism: Caenorhabditis elegans
Source: WormBase phenotype annotations

Variations that result in a decrease in protein expression in specific cells compared to that observed in control animals.

Genes whose perturbation gives this phenotype (5):
- lin-26 (Transcription factor lin-26): (allele) WBPaper00002551
- fos-1 (Transcription factor fos-1): (RNAi) WBPaper00026611
- taf-5 (Transcription initiation factor TFIID subunit 5): (RNAi) WBPaper00005725
- hbl-1 (C2H2-type domain-containing protein;Hunchback-like protein): (RNAi) WBPaper00003392
- mlt-10 (Molting protein mlt-10): (allele) WBPaper00036066

Identifier: WBPhenotype:0001407
Parent terms: is a protein expression reduced
